Relations of Homo sapiens OR4K3 in curated interaction databases, through Pathway Commons

OR4K3 interacts with ESR2 (IntAct) [PMID 25604459]; RPRD1B (BioGRID) [PMID 33961781].